Organism: Pseudomonas aeruginosa PAO1
Source: Gene Ontology annotations
Aspect: biological process
Evidence codes: IMP mutant phenotype

Genes annotated directly (1):
- mvfR (transcriptional regulator MvfR): involved in, IMP PMID:14739337

GO term: positive regulation of lyase activity
Any process that activates or increases the frequency, rate or extent of lyase activity, the catalysis of the cleavage of C-C, C-O, C-N and other bonds by other means than by hydrolysis or oxidation, or conversely adding a group to a double bond.
Identifier: GO:0051349
Synonyms: lyase activator; up regulation of lyase activity; up-regulation of lyase activity; upregulation of lyase activity
Parent terms: is a positive regulation of catalytic activity
